Gene list: MME-AS1
Species: Homo sapiens
Database: Enrichr library lncHUB lncRNA Co-Expression
Set type: genes whose expression correlates most with the named gene across public RNA-seq samples
Resource: https://amp.pharm.mssm.edu/lnchub/

Genes (100):
ABHD1, ABHD14A-ACY1, ACAA1, ACADL, ACADM, ACP3, ACSM2A, ACSM2B, ACY1, ADI1, ADPRM, AGMAT, AGXT2, AK4, ALDH4A1, ALDH6A1, ARG2, AXDND1, BBOX1, BHMT, BHMT2, BKGD, BPHL, CGREF1, CHRNA2,
CMBL, CRYAA, CRYL1, CUBN, CUX2, DCXR, DHDH, DHRS4, DMGDH, DPYS, ECHS1, EHHADH, EPHX2, ERICH4, FAM151A, FMO1, FMO4, GATM, GCNT2, GLYAT, GLYATL1, GPD1, HAO2, KHK, KL,
KLK3, LMAN1L, LOC102724652, MIOX, MME, MSRA, NAAA, NAT8, NOX4, NPHS2, NQO2, PBLD, PCK1, PDZK1, PEPD, PLPP1, PRODH2, PTH1R, RBP5, RDH11, RNF212B, SLC12A3, SLC13A3, SLC17A1, SLC22A11,
SLC22A12, SLC22A13, SLC22A6, SLC22A8, SLC23A1, SLC25A42, SLC30A4, SLC34A1, SLC34A3, SLC36A2, SLC45A3, SLC5A12, SLC6A19, SLC7A9, SORD, TMEM174, TMEM192, TMPRSS2, TTC38, UGT1A3, UGT1A4, UGT1A9, UGT2B7, VTI1B, XPNPEP2
